# RNF2

Organism: Homo sapiens
Source: miEAA, miRTarBase mature

microRNAs (35):
hsa-miR-10a-5p, hsa-miR-10b-5p, hsa-miR-149-5p, hsa-miR-155-5p, hsa-miR-181a-5p, hsa-miR-181b-5p, hsa-miR-186-5p, hsa-miR-200b-3p, hsa-miR-200c-3p, hsa-miR-24-3p, hsa-miR-26b-5p, hsa-miR-3064-5p, hsa-miR-3613-3p, hsa-miR-4284, hsa-miR-4794, hsa-miR-520d-5p, hsa-miR-524-5p, hsa-miR-548ac, hsa-miR-548ae-3p, hsa-miR-548ah-3p, hsa-miR-548aj-3p, hsa-miR-548am-3p, hsa-miR-548aq-3p, hsa-miR-548as-3p, hsa-miR-548bb-3p,
hsa-miR-548d-3p, hsa-miR-548h-3p, hsa-miR-548j-3p, hsa-miR-548x-3p, hsa-miR-548z, hsa-miR-6504-5p, hsa-miR-664a-5p, hsa-miR-6732-3p, hsa-miR-7844-5p, hsa-miR-92a-3p
